# PMC2793049__F2

Organism: Homo sapiens
Source: Harmonizome dataset PFOCR Pathway Figure Associations 2023
Set type: pathway

Leptin signaling and leptin resistance (Pathway Figure Optical Character Recognition, )

Genes (8):
- JAK2 (Janus kinase 2)
- MTOR (mechanistic target of rapamycin kinase)
- SH2B1 (SH2B adaptor protein 1)
- SOCS3 (suppressor of cytokine signaling 3)
- SRC (SRC proto-oncogene, non-receptor tyrosine kinase)
- STAT3 (signal transducer and activator of transcription 3)
- TSC1 (TSC complex subunit 1)
- TSC2 (TSC complex subunit 2)

Study: PMC2793049
Link: https://pfocr.wikipathways.org/figures/PMC2793049__F2.html
